Organism: Homo sapiens
Source: Harmonizome dataset Klijn et al., Nat. Biotechnol., 2015 Cell Line Gene Mutation Profiles
Set type: cell line
Association: gene-cell line associations by mutation of gene in cell line
Measurement: single nucleotide polymorphism by microarray

Genes (61):
- ACAA2 (acetyl-CoA acyltransferase 2)
- AKAP12 (A-kinase anchoring protein 12)
- ARHGAP32 (Rho GTPase activating protein 32)
- ARMC1 (armadillo repeat containing 1)
- BAG3 (BAG cochaperone 3)
- BCL9 (BCL9 transcription coactivator)
- BMP1 (bone morphogenetic protein 1)
- CAMKK1 (calcium/calmodulin dependent protein kinase kinase 1)
- CAPN15 (calpain 15)
- CAPRIN2 (caprin family member 2)
- CARD11 (caspase recruitment domain family member 11)
- CCDC142 (coiled-coil domain containing 142)
- CDC7 (cell division cycle 7)
- CEP290 (centrosomal protein 290)
- CYBC1 (cytochrome b-245 chaperone 1)
- DST (dystonin)
- EGR1 (early growth response 1)
- EGR3 (early growth response 3)
- EVI2B (ecotropic viral integration site 2B)
- FAM234A (family with sequence similarity 234 member A)
- FN1 (fibronectin 1)
- GALNT10 (polypeptide N-acetylgalactosaminyltransferase 10)
- GALNT5 (polypeptide N-acetylgalactosaminyltransferase 5)
- GCC2 (GRIP and coiled-coil domain containing 2)
- GLIS2 (GLIS family zinc finger 2)
- GPD1L (glycerol-3-phosphate dehydrogenase 1 like)
- GSDMB (gasdermin B)
- ISCU (iron-sulfur cluster assembly enzyme)
- KRT10 (keratin 10)
- KRTAP1-3 (keratin associated protein 1-3)
- LRP1 (LDL receptor related protein 1)
- MAP7D1 (MAP7 domain containing 1)
- MPZL1 (myelin protein zero like 1)
- MRI1 (methylthioribose-1-phosphate isomerase 1)
- MTF1 (metal regulatory transcription factor 1)
- NF2 (NF2, moesin-ezrin-radixin like (MERLIN) tumor suppressor)
- NOP14 (NOP14 nucleolar protein)
- OGFOD2 (2-oxoglutarate and iron dependent oxygenase domain containing 2)
- OSBPL6 (oxysterol binding protein like 6)
- PDE6B (phosphodiesterase 6B)
- PDHA1 (pyruvate dehydrogenase E1 subunit alpha 1)
- PLD6 (phospholipase D family member 6)
- PLEKHH3 (pleckstrin homology, MyTH4 and FERM domain containing H3)
- POU2F1 (POU class 2 homeobox 1)
- RIOK3 (RIO kinase 3)
- RNF31 (ring finger protein 31)
- RUNX1 (RUNX family transcription factor 1)
- SACK1D (scaffolding CK1 anchoring protein D)
- SDF4 (stromal cell derived factor 4)
- SFT2D1 (SFT2 domain containing 1)
- SMG6 (SMG6 nonsense mediated mRNA decay factor)
- SSPOP (SCO-spondin, pseudogene)
- TAF1L (TATA-box binding protein associated factor 1 like)
- TMEM184A (transmembrane protein 184A)
- TNIK (TRAF2 and NCK interacting kinase)
- TP53 (tumor protein p53)
- UTP18 (UTP18 small subunit processome component)
- XPO1 (exportin 1)
- ZNF177 (zinc finger protein 177)
- ZNF559-ZNF177 (ZNF559-ZNF177 readthrough)
- ZNF777 (zinc finger protein 777)

Gene list: NCI-H2722
cell line derived from lung (Klijn et al., Nat. Biotechnol., 2015)
